Organism: Homo sapiens
Source: ChEA3 tissue library, endocrine glands
Content: genes co-expressed with the factor in samples of this tissue

Co-expressed genes (300):
QSER1, ICE1, DIS3, PRKDC, WAPL, NUP98, DYNC1H1, IPO7, PKN2, RIF1, RNF169, DDX18, XRCC5, GCN1, ANAPC1, PRDM10, TPR, DDX21, DHX9, HEATR1, REST, XPO1, NSMAF, DIDO1, MTMR2,
G3BP1, PPP4R3A, MAP3K4, ARFGEF1, TASOR2, DESI2, AHNAK, DCAF13P3, KPNB1, NCAPD2, IPO9, USP24, XRN2, RAD21, GTF3C4, POLA1, CNOT1, URB2, SLK, FLNA, GEMIN5, PRRC2C, ZBTB26, TOPBP1, OSBPL10,
YEATS2, DHX15, NCBP1, PTPN14, ANKRD28, SMC3, SWT1, XPO4, SMCHD1, ZBTB38, NBN, RFX7, ZCCHC2, ARMC1, IARS1, ANKRD33B, TAF5L, SP1, SIRPB1, LAMC1, TRAM2, BRWD3, IPO11, RANBP2, ASCC3,
FASTKD2, CTD-2302E22.5, PRKD3, SACK1D, DCAF1, PDS5A, WDR36, TNPO1, SHLD2, CHML, CIP2A, POLR2B, NSD2, SEC23IP, BPNT2, ANKRD50, TLK2, ATR, BOD1L1, SOCS6, FAT1, MED1, ENTPD7, EXOC8, BDP1,
POLR1A, RP1-179N16.3, MATR3, CWC22, WDFY1, MPZL1, CDC42BPA, ZHX1, UBA2, ZNF678, BICD2, TRIO, PTPRJ, TRIM37, EEA1, ZFP91, SUZ12, ROCK2, PALS1, DNAJC13, USP32, CEP350, RP11-717K11.2, USP1, CSE1L,
TMPPE, NRAS, INTS8, SYNCRIP, FAM135A, PLEC, DPY19L2P1, IPO5, EIF2A, RACGAP1, RBM12B, DARS2, SEC13P1, TOP2A, NOTCH2, TRIM5, LRCH1, ZBED4, AL109923.1, XPOT, ECPAS, ANKRD27, RBM12, HSPA8, GPAT3,
APAF1, MAK16, HMGN1P8, USP7, KDM1A, TRIM55, NEK6, RTTN, NIPA1, UBE4A, ZNF782, PTBP3, INO80, MYO1E, AZIN1, PAPOLA, CUZD1, SDAD1, CUL4B, MCMBP, ERBIN, EIF4G2, ADAM10, CEP55, VIRMA,
CDK12, KIAA1143, NOL8, NUP133, TRIM33, COPA, DLG1, TMPO, ARHGAP42, RRAS2, SMC4, DDX31, POLR1B, CDC73, ANLN, ZFR, RPRD1B, CTC-471F3.5, OTUD4, NCAPD3, RP11-56B16.2, POLR3G, MDN1, MKI67, CBX5,
CAMSAP1, HNRNPU, NUP188, EPRS1, EFR3A, USP34, PHIP, SMAD3, AC090094.1, POPDC3, UCK2, SCAF8, GPR135, RAI14, TTI1, NF1, NCAPG, NKRF, VPS13B, ASPM, WDFY3, PPP4R1, PPP1R15B, GUF1, EPB41L2,
TRAPPC10, MARCHF7, CAD, HECTD1, PDS5B, TCF20, MAP3K7, ATP11B, ASXL1, SUPT16H, VPS35, ZBTB6, UBE3A, NCAPH, RYK, AC092881.1, TTC27, FAF2, NPM1, RP5-1041C10.3, CTAGE7P, GOLGA4, BCLAF1, HUWE1, MFHAS1,
TTK, HNRNPA1P49, LCOR, DHFR, VPS13A, GLI3, ANKRD17, OMG, DOCK4, EXT1, BIRC6, CRK, USP37, ZSWIM6, CLIC4, USP9X, ERCC6L, PRKCI, ALMS1, USP25, SKA3, RAD54B, PLK2, RAD51AP1, STT3B,
FRYL, KIF21A, ZNF800, ELK4, BNC1, TGS1, B3GALT5, LARP1B, LBR, ADAR, CYFIP1, PDCD11, UAP1, NDC1, SRPK1, RCC2, SSR3, NUP205, ZNF217, CHD8, RP11-30L15.4, SLC38A1, ARID2, OSBPL8, UBASH3B

Transcription factor: AHCTF1 (AT-hook containing transcription factor 1)
